microRNA set: ERP44
Species: Homo sapiens
Database: miEAA, miRTarBase mature

microRNAs (40):
hsa-miR-100-3p, hsa-miR-136-3p, hsa-miR-21-5p, hsa-miR-27b-5p, hsa-miR-30a-5p, hsa-miR-361-5p, hsa-miR-3617-3p, hsa-miR-374a-3p, hsa-miR-375-3p, hsa-miR-4310, hsa-miR-4503, hsa-miR-4795-3p, hsa-miR-501-5p, hsa-miR-515-5p, hsa-miR-519d-5p, hsa-miR-519e-5p, hsa-miR-548a-3p, hsa-miR-548ar-3p, hsa-miR-548az-3p, hsa-miR-548az-5p, hsa-miR-548e-3p, hsa-miR-548f-3p, hsa-miR-548n, hsa-miR-548p, hsa-miR-548t-5p,
hsa-miR-552-5p, hsa-miR-5582-3p, hsa-miR-561-3p, hsa-miR-5695, hsa-miR-5701, hsa-miR-584-5p, hsa-miR-587, hsa-miR-590-5p, hsa-miR-627-5p, hsa-miR-6740-3p, hsa-miR-6838-3p, hsa-miR-7157-5p, hsa-miR-8081, hsa-miR-937-5p, hsa-miR-942-5p
